Organism: Canis lupus familiaris
Source: Gene Ontology annotations
Aspect: biological process
Evidence codes: IBA biological aspect of ancestor; IEA electronic annotation; ISS sequence or structural similarity

Genes annotated directly (3):
- CYP1A1 (cytochrome P450 family 1 subfamily A member 1): involved in, IEA; ISS; IBA
- CYP1A2 (cytochrome P450 family 1 subfamily A member 2): involved in, IEA; ISS; IBA
- HSD17B10 (hydroxysteroid 17-beta dehydrogenase 10): involved in, IBA; IEA

Genes annotated directly: involved in, IEA (5):
CHST10, CYP2D6, HSD17B4, HSD17B8, SULT1E1

Further genes annotated to more specific terms (6):
HSD17B7, CYP19A1, HSD17B1, HSD17B6, RDH8, HSD17B2

GO term: estrogen metabolic process
The chemical reactions and pathways involving estrogens, C18 steroid hormones that can stimulate the development of female sexual characteristics. Also found in plants.
Identifier: GO:0008210
Synonyms: estrogen metabolism; oestrogen metabolic process; oestrogen metabolism
Parent terms: is a steroid metabolic process; is a hormone metabolic process
Child terms with annotated genes: estrogen biosynthetic process (7); estrogen catabolic process (1)
